regulation of uterine smooth muscle contraction
Bos taurus, Gene Ontology annotations

Any process that modulates the frequency, rate or extent of uterine smooth muscle contraction.

Identifier: GO:0070472
Synonyms: regulation of myometrial contraction; regulation of myometrial smooth muscle contraction; regulation of myometrium contraction
Parent terms: is a regulation of smooth muscle contraction
Regulates: regulates uterine smooth muscle contraction
Child terms with annotated genes: positive regulation of uterine smooth muscle contraction (3)
Aspect: biological process
Evidence codes: IEA electronic annotation

Genes annotated directly (1):
- TACR2 (tachykinin receptor 2): involved in, IEA

Further genes annotated to more specific terms (3):
GPER1 OXT OXTR
